Organism: Pseudomonas aeruginosa PAO1
Source: Gene Ontology annotations
Aspect: cellular component
Evidence codes: IEA electronic annotation

Genes annotated directly (1):
- atpE (ATP synthase subunit C): part of, IEA

GO term: proton-transporting two-sector ATPase complex, proton-transporting domain
A protein complex that forms part of a proton-transporting two-sector ATPase complex and carries out proton transport across a membrane. The proton-transporting domain (F0, V0, or A0) includes integral and peripheral membrane proteins.
Identifier: GO:0033177
Parent terms: is a membrane protein complex; part of proton-transporting two-sector ATPase complex
